Disease: hemangiopericytoma
Species: Rattus norvegicus
Database: Alliance of Genome Resources disease annotations
Description: A hemangiopericytic tumor that is a soft tissue sarcoma and originates in the pericytes in the walls of capillaries.
Identifier: DOID:264
Synonyms: haemangiopericytic meningioma; hemangiopericytomas
Parent terms: is a connective tissue cancer; is a hemangiopericytic tumor
Evidence codes: IEA electronic annotation

Associated genes (9):
- Hes1 (hes family bHLH transcription factor 1): marker via orthology, IEA based on HES1 (Hsa)
- Ephb4 (EPH receptor B4): marker via orthology, IEA based on EPHB4 (Hsa)
- Pten (phosphatase and tensin homolog): marker via orthology, IEA based on PTEN (Hsa)
- Notch1 (notch receptor 1): marker via orthology, IEA based on NOTCH1 (Hsa)
- Dll4 (delta like canonical Notch ligand 4): marker via orthology, IEA based on DLL4 (Hsa)
- Hey1 (hes-related family bHLH transcription factor with YRPW motif 1): marker via orthology, IEA based on HEY1 (Hsa)
- Hey2 (hes-related family bHLH transcription factor with YRPW motif 2): marker via orthology, IEA based on HEY2 (Hsa)
- Notch4 (notch receptor 4): marker via orthology, IEA based on NOTCH4 (Hsa)
- Kdr (kinase insert domain receptor): marker via orthology, IEA based on KDR (Hsa)
